# Downstream TCR signaling

Organism: Homo sapiens
Source: miEAA, miRPathDB Reactome mature

microRNAs (17):
hsa-miR-6716-5p, hsa-miR-429, hsa-miR-346, hsa-miR-651-3p, hsa-miR-218-1-3p, hsa-miR-493-3p, hsa-miR-126-3p, hsa-miR-653-5p, hsa-miR-200c-3p, hsa-miR-221-3p, hsa-miR-200a-3p, hsa-miR-1287-5p, hsa-miR-324-5p, hsa-miR-331-3p, hsa-miR-100-5p, hsa-miR-6760-5p, hsa-miR-200b-3p
